# cellular response to interleukin-1 (GO:0071347)

Organism: Danio rerio
Source: FishEnrichr library GO Biological Process 2018
Set type: genes annotated to a Gene Ontology biological process

Genes (21):
- ccl19a
- ccl19b (C-C motif chemokine ligand 19b)
- ccl20a
- ccl20b (C-C motif chemokine ligand 20b)
- ccl25a (C-C motif chemokine ligand 25a)
- ccl25b (C-C motif chemokine ligand 25b)
- ccl32a
- ccl34b
- ccl35
- ccl36
- ccl38
- ccl38a
- ccl39.6 (chemokine (C-C motif) ligand 39, duplicate 6)
- ccl44 (chemokine (C-C motif) ligand 44)
- cxcl32b
- irak1 (interleukin 1 receptor associated kinase 1)
- irak3 (interleukin 1 receptor associated kinase 3)
- LOC100002392 (chemokine CCL-C17a)
- LOC101884623
- rbmx (RNA binding motif protein X-linked)
- xcl32a
